Organism: Homo sapiens
Source: Enrichr library Descartes Cell Types and Tissue 2021
Set type: marker genes of a cell type
Resource: https://descartes.brotmanbaty.org/bbi/human-gene-expression-during-development/

Genes (47):
ALPK2, ANAPC1P1, ANKRD20A11P, C6, C8orf34, CLC, DCHS2, DDX50P2, DMBX1, FNDC9, GOLT1A, GPR149, GRIN3A, HNF4G, HTR1E, IL31RA, KCNQ5, KCNQ5-IT1, L3MBTL4, LGI2, LINC00842, LIPN, LPA, MANCR, OPRD1,
OTOF, PCP4L1, PEX5L, PEX5L-AS2, PHEX-AS1, PPP3R2, PTPRK, RGS13, RNA5SP180, RNA5SP269, RNA5SP87, RNU6-1222P, SAMD5, SCN7A, SCUBE1, SLC24A4, TLL2, TRPC7, ZFHX3, ZFHX4-AS1, ZNF860, ZPLD1

Gene list: SLC24A4 PEX5L positive cells in Cerebellum
